Organism: Homo sapiens
Source: Harmonizome dataset DisGeNET Gene-Disease Associations
Set type: disease
Association: gene-disease associations curated from genetic association studies
Measurement: genetic association by data aggregation from genome-wide association and other genetic association studies

Genes (21):
- ADAM17 (ADAM metallopeptidase domain 17)
- ALDOA (aldolase, fructose-bisphosphate A)
- CALR (calreticulin)
- CSF3 (colony stimulating factor 3)
- CTSC (cathepsin C)
- CYBA (cytochrome b-245 alpha chain)
- CYBB (cytochrome b-245 beta chain)
- CYBC1 (cytochrome b-245 chaperone 1)
- CYP3A4 (cytochrome P450 family 3 subfamily A member 4)
- DECR1 (2,4-dienoyl-CoA reductase 1)
- DPEP1 (dipeptidase 1)
- EBP (EBP cholestenol delta-isomerase)
- EDNRB (endothelin receptor type B)
- IFNG (interferon gamma)
- MPO (myeloperoxidase)
- NCF1 (neutrophil cytosolic factor 1)
- NCF2 (neutrophil cytosolic factor 2)
- NCF4 (neutrophil cytosolic factor 4)
- SLC9A6 (solute carrier family 9 member A6)
- STAT1 (signal transducer and activator of transcription 1)
- SUMF2 (sulfatase modifying factor 2)

Gene set: Liver Abscess
The presence of an abscess of the liver. (Human Phenotype Ontology, HP_0100523)
Link: https://www.disgenet.org/browser/0/1/0/C0023885
